Organism: Homo sapiens
Source: Enrichr
Each entry lists gene signatures transcribed from tables of published papers.

14556665-Table1: PTPN2, SMAD4, CD9, RGS16, GSS, SERPINA9, RPS3A
12706106-Table1: FOXP1, HIKESHI, OSMR
15812645-Table2c: ALAS2, CP
15812645-Table2b: HOXA11, NKX2-8, AXL, EXPI, ARHGEF28
15812645-Table2a: IL1B, CSF3R, CXCL2, LIFR, PLA2R1
11741749-Table4: CHRNA2, TAB2, OXR1, TUSC3
18704457-Table3: CXCL8, MIA, XIAP, ENC1, IGFBP3, PTEN, THBS1, GAS6
16277667-SuppTable1b: CCNA2, CCNB1, ODC1, MYC, NFKB1
16404635-Table3: DPH1, IFITM1, RIMS1, MRC2
16585964-SuppTable6: ACOD1, PLEK, ARG2, NCF4, NCF1, NOS2
19318476-table2: L3MBTL1, DGCR2, PRPS2, MAL, SRPRB, HNMT, RANBP9
15150126-Table1: DDB2, ZNF574, PSPC1, LGALS1, ITPKB, NMT2, NME2
15150126-Table2: DDB2, ZNF574, PSPC1, LGALS1, NMT2
15609407-Table3: HSPH1, IFNGR1, IFNA1, NKTR, HSPA1B
15609407-Table1: ACTR2, MAP1LC3B, DCTN4, CAPZA1, SYNC
11733578-Figure4: FCRL2, ZAP70, BCL7A, FGFR1
11733578-Figure5: SET, CD52, CD63, ILK
18397756-TableS3c: EYA1, NEIL3, ANXA4, GCNT2, E2F7, PKNOX1, LCORL
18397756-TableS3a: CSF1R, CNN3, GRIA3, IGF2R, CEACAM1, BANK1, CEP164, IRF8
15613424-Table2a: KCNQ1OT1, FGFR1, MST1R, FGFR4
20103679-Table3-1: IGFBP2, MUC1, CDH1, STC2, EGFR
20103679-Table3-2: PCNA, PTTG1, TOP2A, PTEN, MKI67
20035825-TableS6a: SYT5, PLA2G3, CYP1A1, SERINC2, CYP7A1, CYP2E1, SYT9
15073102-Table2b: CDC42BPA, GNAZ, MTDH
19138562-Table5: LEF1, FOXP1, SPI1, VPREB1, BCL11A, EBF1, PAX5
19050837-Table1: RGS18, GFI1B, MFNG, PEAR1, EXOSC2
15167912-Table1b: NRAS, BAD, BCL2
15167912-Table1a: FLT1, IGF1, IL6R, EGFR
20230785-Table1: MMU-MIR-27A, MMU-MIR-27B, MMU-MIR-132, MMU-MIR-20B, MMU-MIR-214, MMU-MIR-205
12602904-Table1: IL1B, NFKBIA, CCND1, CCND2_RAT, CRK, TNF, CD24, RAF1
16780769-Table2: FCMR, MGST1
18593982-DownregulatedGeneList: CASP8, CDKN2A, DTX3L, DNER, CASP4, THBS1, THBS2
19659786-Table4: MIR129-1
19659786-Table5: MIR137
19659786-Table3: MIR129-1, MIR137
19261849-TableS4b: FBXW7, CHD5
19261849-TableS4a: PIK3CA, CCNE1, ERBB2, MYC, AURKA, KRAS, EGFR
15543619-Table2: KPNB1, HNRNPL, NFIC, STAT4, FGFR1
16230383-Table2: PDGFRB, FLT1, PDGFRA, KIT, FGFR4, JAK1, FGFR3
16230383-Table3: DLX2, MEOX1, DLX4, TLX3, PROX1, PBX3, PBX1, HOXA5

Collection: GeneSigDB
